catalase activity
Gallus gallus, Gene Ontology annotations

Catalysis of the reaction: 2 H2O2 = O2 + 2 H2O.

Identifier: GO:0004096
Synonyms: catalase reaction
Parent terms: is a peroxidase activity
Aspect: molecular function
Evidence codes: IBA biological aspect of ancestor; IEA electronic annotation

Genes annotated directly (2):
- GPX7 (glutathione peroxidase 7): enables, IEA
- CAT (catalase): enables, IEA; IBA
